Gene set: Abnormal Thoracic Cage Morphology MP:0004624
Species: Mus musculus
Database: Enrichr library MGI Mammalian Phenotype Level 4 2024
Set type: genes associated with a phenotype
Resource: http://www.informatics.jax.org/

Genes (35):
- Ap1b1 (adaptor protein complex AP-1, beta 1 subunit)
- Bmal1 (basic helix-loop-helix ARNT like 1)
- Bpnt2 (3'(2'), 5'-bisphosphate nucleotidase 2)
- Ccn2 (cellular communication network factor 2)
- Cebpb (CCAAT/enhancer binding protein beta)
- Cilk1 (ciliogenesis associated kinase 1)
- Col2a1 (collagen, type II, alpha 1)
- Cpap (centrosome assembly and centriole elongation protein)
- Fgfr1 (fibroblast growth factor receptor 1)
- Fgfr3 (fibroblast growth factor receptor 3)
- Flnb (filamin, beta)
- Gja1 (gap junction protein, alpha 1)
- Glce (glucuronyl C5-epimerase)
- Hoxb9 (homeobox B9)
- Ifitm5 (interferon induced transmembrane protein 5)
- Jarid2 (jumonji and AT-rich interaction domain containing 2)
- Lfng (LFNG O-fucosylpeptide 3-beta-N-acetylglucosaminyltransferase)
- Mbtd1 (mbt domain containing 1)
- Megf8 (multiple EGF-like-domains 8)
- Mks1 (MKS transition zone complex subunit 1)
- Myf5 (myogenic factor 5)
- Nabp2 (nucleic acid binding protein 2)
- Npr3 (natriuretic peptide receptor 3)
- Pitx2 (paired-like homeodomain transcription factor 2)
- Ppib (peptidylprolyl isomerase B)
- Psen1 (presenilin 1)
- Rpl10a (ribosomal protein L10A)
- Six1 (sine oculis-related homeobox 1)
- Slc13a4 (solute carrier family 13 (sodium/sulfate symporters), member 4)
- Smad3 (SMAD family member 3)
- Tent5a (terminal nucleotidyltransferase 5A)
- Tfap2a (transcription factor AP-2, alpha)
- Trps1 (transcriptional repressor GATA binding 1)
- Uncx (UNC homeobox)
- Wdr11 (WD repeat domain 11)
